GO term: AP-1 adaptor complex binding
Species: Macaca mulatta
Database: Gene Ontology annotations
Description: Binding to an AP-1 adaptor complex. The AP-1 adaptor complex is a heterotetrameric AP-type membrane coat adaptor complex that consists of beta1, gamma, mu1 and sigma1 subunits and links clathrin to the membrane surface of a vesicle. In at least humans, the AP-1 complex can be heterogeneric due to the existence of multiple subunit isoforms encoded by different genes (gamma1 and gamma2, mu1A and mu1B, and sigma1A, sigma1B and sigma1C).
Identifier: GO:0035650
Parent terms: is a protein-containing complex binding
Aspect: molecular function
Evidence codes: IBA biological aspect of ancestor; IEA electronic annotation

Genes annotated directly (4):
- AP1AR (adaptor related protein complex 1 associated regulatory protein): enables, IEA; IBA
- LDLRAP1 (low density lipoprotein receptor adaptor protein 1): enables, IEA
- RAB38 (RAB38, member RAS oncogene family): enables, IEA
- SIDT2 (SID1 transmembrane family member 2): enables, IEA
